Organism: Drosophila melanogaster
Source: FlyBase phenotype annotations (phenotypic class, or the anatomical structure affected)

Genes whose perturbation gives this phenotype (3):
- sli (slit): sli<2> PMID:15296748
- hth (homothorax): hth<5E04> PMID:11156989; hth<C1> PMID:11156989
- Antp (Antennapedia): Antp<25> PMID:1353440; Antp<hs.PHTA> (heat sensitive) PMID:1353440

Phenotype: metathoracic dorsal triscolopidial chordotonal organ dch3
Triscolopidial chordotonal organ located in the dorsal sensory cluster of the embryonic/larval metathoracic segment.
Identifier: FBbt:00002770
Parent terms: is a larval sense organ; is a triscolopidial chordotonal organ; part of larval metathoracic segment
